Set: tetrahydrofolate interconversion (GO:0035999)
Species: Caenorhabditis elegans
Database: WormEnrichr library Coexpression Predicted GO Biological Process 2018
Set type: genes predicted for the term from their co-expression with genes already linked to it

Genes (109):
- sec-61.G (Protein transport protein Sec61 subunit gamma)
- F58F12.1 (ATP synthase subunit delta, mitochondrial)
- cox-6A (Cytochrome c oxidase subunit 6A, mitochondrial)
- sucl-1 (Succinate--CoA ligase)
- R06C1.4 (RRM domain-containing protein)
- C14B9.10 (Complex III subunit 9)
- Y82E9BR.14 (Glycolipid transfer protein domain-containing protein)
- F45H10.2 (Cytochrome b-c1 complex subunit 8)
- mlc-5 (Myosin-2 essential light chain)
- romo-1 (Reactive oxygen species modulator 1)
- R10E4.9 (Very-long-chain (3R)-3-hydroxyacyl-CoA dehydratase)
- slc-25A10 (Mitochondrial dicarboxylate carrier)
- gtf-2A2 (Transcription initiation factor IIA subunit 2)
- F40A3.3 (Phosphatidylethanolamine-binding protein;Phosphatidylethanolamine-binding protein homolog F40A3.3)
- W04C9.2 (MICOS complex subunit MIC13)
- cyn-5 (Peptidyl-prolyl cis-trans isomerase 5)
- gas-1 (putative NADH dehydrogenase)
- Y48A6B.3 (Putative H/ACA ribonucleoprotein complex subunit 2-like protein)
- ZK512.4 (Signal recognition particle 9 kDa protein)
- C17C3.1 (Acyl-coenzyme A thioesterase 8)
- F49C12.11 (Translation machinery-associated protein 7 homolog)
- isp-1 (Cytochrome b-c1 complex subunit Rieske, mitochondrial)
- tin-10 (Mitochondrial import inner membrane translocase subunit Tim10)
- col-34 (Cuticle collagen 34)
- copz-1 (putative coatomer subunit zeta)
- prx-5 (TPR_REGION domain-containing protein)
- afmd-2 (Abhydrolase_3 domain-containing protein;Alpha/beta hydrolase fold-3 domain-containing protein)
- F09E5.3 (Putative deoxyribose-phosphate aldolase)
- nduf-6 (putative NADH dehydrogenase)
- got-1.2 (Aspartate aminotransferase, cytoplasmic)
- mrps-12 (Small ribosomal subunit protein uS12m)
- cyc-2.1 (Cytochrome c 2.1)
- amph-1 (Amphiphysin)
- R07E4.3 (Cytochrome b-c1 complex subunit 8)
- cox-5A (Cytochrome c oxidase subunit 5A, mitochondrial)
- dpy-3 (Nematode cuticle collagen N-terminal domain-containing protein)
- sod-1 (Superoxide dismutase)
- F56B3.11 (Mitochondrial import inner membrane translocase subunit Tim21;TIM21-like protein, mitochondrial)
- cox-4 (Cytochrome c oxidase subunit 4)
- ech-8 (Enoyl-CoA Hydratase)
- rpl-11.2 (Large ribosomal subunit protein uL5B)
- cdf-2 (Cation efflux protein cytoplasmic domain-containing protein)
- ZK550.6 (putative phytanoyl-CoA dioxygenase)
- C31H2.4 (Putative protein C31H2.4)
- sdhd-1 (Putative succinate dehydrogenase)
- ftn-2 (Ferritin)
- gsnl-1 (Gelsolin-like protein 1)
- hpd-1 (4-hydroxyphenylpyruvate dioxygenase)
- cysl-2 (Bifunctional L-3-cyanoalanine synthase/cysteine synthase)
- Y39B6A.34 (APOPT family protein Y39B6A.34, mitochondrial;COA8 family protein Y39B6A.34, mitochondrial)
- garr-1 (putative H/ACA ribonucleoprotein complex subunit 1-like protein)
- zmp-2 (Matrix metalloproteinase-B)
- dpy-11 (Thioredoxin-related transmembrane protein 1)
- cuc-1 (Copper transport protein ATOX1)
- his-71 (Histone H3.3 type 1)
- Y62E10A.13 (Phosphoserine phosphatase)
- mecr-2 (Enoyl-)
- mrps-16 (Small ribosomal subunit protein bS16m)
- atp-3 (Oligomycin sensitivity conferral protein)
- cth-1 (cystathionine gamma-lyase)
- asna-1 (ATPase asna-1)
- R11F4.1 (putative glycerol kinase)
- har-1 (Hemiasterlin resistant protein 1)
- tin-9.1 (Mitochondrial import inner membrane translocase subunit Tim9)
- hadb-1 (putative 3-ketoacyl-CoA thiolase)
- unc-78 (Actin-interacting protein 1)
- srdf-2.2 (3-oxo-5alpha-steroid 4-dehydrogenase (NADP(+)))
- ral-1 (small monomeric GTPase)
- pfn-2 (Profilin-2)
- fbp-1 (Fructose-1,6-bisphosphatase isozyme 2)
- ndua-7 (NADH dehydrogenase)
- gst-42 (putative maleylacetoacetate isomerase)
- C29F7.3 (UMP-CMP kinase 1)
- fkb-2 (peptidylprolyl isomerase)
- rer-1 (Protein RER1 homolog)
- sgk-1 (Serine/threonine-protein kinase sgk-1)
- mrpl-55 (39S ribosomal protein L55, mitochondrial)
- Y82E9BR.3 (ATP synthase c subunit)
- dif-1 (Protein dif-1)
- atp-5 (ATP synthase subunit d, mitochondrial)
- ctl-1 (Catalase-2)
- asg-2 (putative ATP synthase subunit g 2, mitochondrial)
- gob-1 (Trehalose-phosphatase)
- flwr-1 (Calcium channel flower)
- dhs-28 (Ketoreductase domain-containing protein)
- ced-10 (Ras-related protein ced-10)
- ctl-2 (Peroxisomal catalase 1)
- acdh-7 (Medium-chain specific acyl-CoA dehydrogenase, mitochondrial)
- lsm-6 (U6 snRNA-associated Sm-like protein LSm6)
- apm-1 (MHD domain-containing protein)
- tin-13 (Mitochondrial import inner membrane translocase subunit tim-13)
- R12E2.13 (MIR domain-containing protein)
- mev-1 (Succinate dehydrogenase cytochrome b560 subunit, mitochondrial)
- maoc-1 (MaoC-like domain-containing protein)
- vha-1 (V-type proton ATPase 16 kDa proteolipid subunit c 1)
- B0250.5 (putative 3-hydroxyisobutyrate dehydrogenase, mitochondrial)
- ndus-8 (putative NADH dehydrogenase)
- T27E9.2 (Cytochrome b-c1 complex subunit 6)
- ife-2 (Eukaryotic translation initiation factor 4E-2)
- ndub-3 (NADH dehydrogenase)
- cht-4 (GH18 domain-containing protein)
- cox-7C (Cytochrome c oxidase polypeptide VIIc)
- ddp-1 (Mitochondrial import inner membrane translocase subunit Tim8)
- sft-4 (Surfeit locus protein 4 homolog)
- cysl-1 (Cysteine synthase 1)
- nhr-69 (Nuclear hormone receptor family member nhr-69)
- daf-22 (Non-specific lipid-transfer protein-like 2)
- ntl-2.1 (NOT2/NOT3/NOT5 C-terminal domain-containing protein)
- asg-1 (putative ATP synthase subunit g 1, mitochondrial)
